Compound: donepezil
Species: Homo sapiens
Database: DSigDB
Evidence: approved drug, PubChem bioassay activity

Targets (5):
- SIGMAR1 (sigma receptor chaperone 1): Ki 0.0146 uM
- BCHE (butyrylcholinesterase): IC50 0.93 uM; IC50 2.0 uM; IC50 2.5 uM; IC50 3.9 uM
- KCNH2 (potassium voltage-gated channel subfamily H member 2): IC50 1.99526 uM
- MAOB (monoamine oxidase B): IC50 15.0 uM
- ACHE (acetylcholinesterase (Yt blood group)): IC50 0.002 uM; IC50 0.00233 uM; IC50 0.0057 uM; Ki 0.0072 uM
